Organism: Macaca mulatta
Source: Gene Ontology annotations
Aspect: biological process
Evidence codes: IEA electronic annotation

Genes annotated directly (3):
- PSEN1 (presenilin 1): involved in, IEA
- CAPN2 (calpain 2): involved in, IEA
- ADAM10 (ADAM metallopeptidase domain 10): involved in, IEA

GO term: protein catabolic process at postsynapse
The chemical reactions and pathways resulting in the breakdown of a protein at a postsynapse.
Identifier: GO:0140249
Parent terms: is a protein catabolic process at synapse
